Pathway: BIOCARTA_PARKIN_PATHWAY
Species: Homo sapiens
Database: MSigDB C2, Enrichment Map gene sets

Genes (8):
- SEPTIN5 (septin 5)
- UBE2G1 (ubiquitin conjugating enzyme E2 G1)
- SUMO1 (small ubiquitin like modifier 1)
- GPR37 (G protein-coupled receptor 37)
- UBE2F (ubiquitin conjugating enzyme E2 F (putative))
- SNCAIP (synuclein alpha interacting protein)
- SNCA (synuclein alpha)
- UBE2G2 (ubiquitin conjugating enzyme E2 G2)
